# ZNF467 (zinc finger protein 467)

Organism: Homo sapiens
Source: ChEA3 tissue library, endocrine glands
Content: genes co-expressed with the factor in samples of this tissue

Co-expressed genes (300):
TLE5, ATN1, TNFSF12, ZNF219, ZDHHC1, ACBD4, TMEM129, ATP13A1, ZNF513, PCGF2, FKBP8, SOX18, RAB11FIP3, CIRBP, PPM1M, ZNF76, FBRS, PPP1R12C, ABTB1, PRR12, ZNF865, OLFM2, RNF167, MXD4, DUS1L,
CAMSAP3, ARHGEF16, ZFPM1, ZNF775, TRIM8, FOXP4, SORBS3, RHOT2, CCDC61, ZMIZ2, COASY, DDX54, CNOT12, PRR14, UBTF, FAM167B, GGT7, LRCH4, PRKCSH, C11orf52, NCOR2, NFIC, PIGQ, USF2, PDE4A,
CALCOCO1, STK25, MIR1199, TAB1, SIGIRR, EML3, XAB2, DDRGK1, CTBP1, HDAC10, CCDC9, GRIK5, DENND6B, RNF31, GPR108, PDK2, RAB11B, GSDMD, RUSF1, ZBTB4, PLVAP, DTX3, PLEKHA4, LSR, SFTPD,
ACOX2, ABCA7, WBP2, PRRG2, SPATA20, NPM2, WDR6, CCDC92, KLHDC9, STAT6, HDAC7, SRRT, CIC, CLSTN3, SH3GLB2, TCEA2, KEAP1, INO80E, DGKQ, PABPN1, LMTK3, CHD3, FIZ1, ZNF692, CLASRP,
SLC38A10, SAFB, SLC22A17, PPARD, TMEM259, HYI, CASKIN2, PTP4A3, ADAP1, INO80B, ZNF653, FHIP2B, DCST2, F8A1, PLD2, SH2B1, CBX7, NHERF2, GORASP2, ZNF428, ROBO4, ABCA3, PTPRA, GAK, PLEKHH3,
CNOT3, IL17RC, DYNC2I2, TMC4, ELMO3, RCAN2, TMEM25, ADGRL1, ZNF837, LLGL2, FUS, PRKRIP1, CD81, THRA, ZNF777, SPTBN4, AKT1, UCK1, DNAJB2, TSC2, TAOK2, HID1, LMTK1, INPPL1, BCORL1,
MEF2D, EIF3C, CSNK1D, PRPF40B, RNPEPL1, ITPK1, PPP1R35, AAMP, NOXA1, LEMD2, ACTR1B, RING1, RGS14, RIBC1, HACL2, MBD2, LMF2, RPS16, ZBTB22, RABEP2, ILDR1, SPI1, CDIPT, MINK1, ARSA,
RFXANK, CCDC106, RASGEF1C, DGCR2, RBM11, ACADVL, LRRC45, FLOT1, TBKBP1, GNB2, VPS9D1, CSNK1G2, ABHD14B, GIT1, ZNF580, RERE, USP20, PTMS, COQ8B, LZTR1, CMTR1, PPP6R2, CCAR2, TOP1MT, ZER1,
PFKL, BAHCC1, PDE9A, LHPP, RHPN1, SSBP4, ZDHHC8, DYRK1B, AXIN1, GPR27, PPP6R1, ABCA2, ECSCR, MAPRE3, NAA80, SCMH1, KAT8, RAB25, HSPA12B, PARD6A, TNFSF13, PIP5K1C, TMEM219, MBD6, VANGL2,
UBXN6, PARP3, PLXNB2, SHC2, PATZ1, DLG3, NR1H2, TRADD, EWSR1, TOM1, ARHGEF40, ZNF213, GIPC3, RSPH1, CHRD, POLRMT, ENPP5, ENGASE, GAA, ZNF768, TMEM74B, RPL28, PBX2, RP4-798A17.5, PICK1,
ARVCF, CASC3, ANAPC2, TOM1L2, AP1M2, GPS1, MAP3K11, ORMDL3, CEP131, AGAP3, DAB2IP, PTPA, ANXA11, CAPNS1, FBXW4, ANO8, TDRD10, ENPP4, SCAF1, HNRNPA0, DDR1, VPS16, SNRNP70, CXXC1, XXCOS-LUCA11.5,
GPT, CLDN7, PAXX, RECQL5, GBA2, RGL3, TP53I11, SLC35D2, RBM17, CLTB, SLC25A23, TMEM255B, SDF4, PIGO, TBC1D9B, ARHGAP33, HIP1R, PGAP3, RAB5B, DDX23, SIPA1, AC255361.1, RAI2, SACK1H, SGSM2
